wnt lrp6 signalling
Homo sapiens, Harmonizome dataset Biocarta Pathways

Set type: pathway
Association: protein-pathway associations from curated pathways
Measurement: association by literature curation

Genes (7):
FZD1, LRP6, WNT8B, KREMEN2, DKK1, WNT8A, DKK2
